# establishment or maintenance of epithelial cell apical/basal polarity

Organism: Caenorhabditis elegans
Source: Gene Ontology annotations
Aspect: biological process
Evidence codes: IBA biological aspect of ancestor; IMP mutant phenotype

Any cellular process that results in the specification, formation or maintenance of the apicobasal polarity of an epithelial cell.

Genes annotated directly (4):
- acs-1 (Medium-chain acyl-CoA ligase ACSF2, mitochondrial): involved in, IMP PMID:21926990
- let-767 (Very-long-chain 3-oxooacyl-coA reductase let-767): involved in, IMP PMID:21926990
- lin-26 (Transcription factor lin-26): involved in, IMP PMID:11437447
- sptl-1 (Serine palmitoyltransferase 1): involved in, IMP PMID:21926990

Genes annotated directly: involved in, IBA (4):
dlg-1 magu-2 par-3 crb-1

Further genes annotated to more specific terms (1):
let-413

Identifier: GO:0045197
Parent terms: is a establishment or maintenance of apical/basal cell polarity
Child terms with annotated genes: maintenance of epithelial cell apical/basal polarity (1)
